Organism: Homo sapiens
Source: DisGeNET, curated associations
Class: Neoplastic Process

Associated genes (27):
- TNFRSF1B (TNF receptor superfamily member 1B): score 0.51; CTD, ORPHANET; 1 papers
- CCR4 (C-C motif chemokine receptor 4): score 0.36; CTD; 1 papers
- TP53 (tumor protein p53): score 0.34; CTD; 2 papers
- PLCG1 (phospholipase C gamma 1): score 0.32; CTD; 1 papers
- CD28 (CD28 molecule): score 0.31; ORPHANET; 1 papers
- CDKN2A (cyclin dependent kinase inhibitor 2A): score 0.31; CTD; 1 papers
- PTEN (phosphatase and tensin homolog): score 0.31; CTD; 1 papers
- ZEB1 (zinc finger E-box binding homeobox 1): score 0.31; CTD; 1 papers
- ARID1A (AT-rich interaction domain 1A): score 0.31; CTD; 1 papers
- IL32 (interleukin 32): score 0.31; CTD; 1 papers
- BRAF (B-Raf proto-oncogene, serine/threonine kinase): score 0.30; CTD; 1 papers
- CDKN1B (cyclin dependent kinase inhibitor 1B): score 0.30; CTD; 1 papers
- CHD3 (chromodomain helicase DNA binding protein 3): score 0.30; CTD; 1 papers
- CREBBP (CREB binding lysine acetyltransferase): score 0.30; CTD; 1 papers
- CTLA4 (cytotoxic T-lymphocyte associated protein 4): score 0.30; ORPHANET; 1 papers
- DNMT3A (DNA methyltransferase 3 alpha): score 0.30; CTD; 1 papers
- IL2RG (interleukin 2 receptor subunit gamma): score 0.30; CTD; 1 papers
- PRKG1 (protein kinase cGMP-dependent 1): score 0.30; CTD; 1 papers
- MAPK1 (mitogen-activated protein kinase 1): score 0.30; CTD; 1 papers
- RB1 (RB transcriptional corepressor 1): score 0.30; CTD; 1 papers
- RPS6KA1 (ribosomal protein S6 kinase A1): score 0.30; CTD; 1 papers
- SMARCA4 (SWI/SNF related BAF chromatin remodeling complex subunit ATPase 4): score 0.30; CTD; 1 papers
- KMT2D (lysine methyltransferase 2D): score 0.30; CTD; 1 papers
- TET2 (tet methylcytosine dioxygenase 2): score 0.30; CTD; 1 papers
- KMT2C (lysine methyltransferase 2C): score 0.30; CTD; 1 papers
- BRD9 (bromodomain containing 9): score 0.30; CTD; 1 papers
- CARD11 (caspase recruitment domain family member 11): score 0.30; CTD; 2 papers

Disease: Sezary Syndrome
UMLS: C0036920
